# ZNF878 (zinc finger protein 878)

Organism: Homo sapiens
Source: ChEA3 tissue library, hematopoietic
Content: genes co-expressed with the factor in samples of this tissue

Co-expressed genes (300):
RP11-59H1.1, RP11-403E24.1, ALDH3A1, RP11-635N19.2, PPP1R1B, SLAMF9, WBP1LP8, OR10K1, AC242988.1, FHP1, CSPG4P5, YWHABP2, C2orf66, PNMA8B, SPATA25, TGFBR3L, SEPTIN14P17, RP11-347C12.9, RP11-621H8.2, WBP1LP6, RP3-461F17.1, MASTL, RP11-583F2.6, ACTL7B, RP11-467H10.1,
RP1-179P9.3, ALG1L6P, RP13-228J13.6, XK, RP11-417L14.1, CISD1P1, GABRE, DNAAF8, RP3-406A7.3, RPS20P1, RIOK1, CCDC196, GSS, CTD-2006C1.10, FANCB, RP11-329A14.1, ACTBP6, ECE2, OR2AG2, TMEM14C, RPS10P16, HCRTR2, RP11-3K24.1, CXorf49, CXorf49B,
RP11-33E24.3, ICA1, KRT8P50, SORBS1, INSYN2B, OR7E46P, RP11-747H12.5, RPS15AP5, RP11-109G23.1, RPL31P3, SRBD1, GALT, TRIM60P14, GBGT1, PRICKLE1, HNRNPA1P58, SERBP1P6, RBPMS2, PRR29, SEPTIN14P8, RPS3AP15, HSPD1P10, SIGLEC26P, CH507-9B2.5, AC026348.1,
CD40LG, THBS3, RP5-1107A17.2, ST13P3, SLC5A9, PBLD, EPGN, RP11-366M4.11, CRACD, PLRG1, SSX2IP, ZNF514, TATDN1, SYCE1L, AVPI1, AP3S2, RP11-253M7.3, NDUFA5P4, KRT18P5, RP11-25H11.1, RP11-326A19.5, AL135787.1, PXT1, MTND5P14, SPATA31B1P,
RP11-71H17.1, GDF10, C11orf71, PLVAP, AC013267.1, IFT70B, RPS21P1, RP11-1036F1.1, RP11-551G24.2, HADHAP1, CPSF3, PDZD8, MBOAT2, RP11-45H22.1, WBP1LP3, S100A3, IPO4, TXNP3, RP11-807C20.2, HCFC2, RP11-423F24.3, ART1, RP1-13D10.3, COQ3, EXOC2,
FAM171A1, MTCO1P11, FABP5P1, HNRNPA1P11, RP11-203L2.3, YAE1, RP11-468H14.1, AC006328.1, AC012005.2, TMEM175, RP11-536C10.1, RP11-473O4.1, TMEM186, SMPD2, RP11-885B4.2, RPS3AP9, RP11-247I13.3, RPS3A, RP13-235E23.1, NKAIN3, IL7, RP11-275I14.2, MTATP6P19, CTC-575D19.1, ZNF29P,
TEK, ZNF462, ELOCP3, RP11-149P14.1, NSD3, RP11-673D15.9, MAL, PFKFB4, ADCK5, MSX2P1, MTATP6P11, CRYBA4, GUCD1, NQO2, PI4K2A, RP11-349G13.3, TGM4, ARFIP2, BNIP3P5, AC037459.4, NUP62CL, KLRA1P, LEMD1, IGBP1P5, RP11-104C4.6,
RP1-161C16.1, RPL23AP71, HNRNPA1P50, BMAL2, AC097713.5, ELOCP2, MAGEH1, DRC2, NOSIP, OR7E12P, RPL36AP26, NDUFC2, UBQLN2, TARDBP, SIRAL2, OCLN, TANGO2, RPL23AP7, ZNF791, UGT2B7, RP11-526D8.7, SETP12, SRIP1, CRIPTOP1, ACTG1P19,
PGBD4P5, RP11-448N3.1, IFNNP, RP11-15H7.2, CACNG1, RP11-432M8.13, PRSS56, PPP1R2P1, AC016708.2, DEFB118, KRTAP10-8, AC092718.1, RP11-693I21.1, UGT1A2P, GSKIP, RP5-966M1.6, ERAL1, RP11-273P3.1, LDHAL6B, DHRS7C, ENTPD3, OR4N4, GMNN, HMGB3P3, MYL6P1,
RP11-168P6.2, IQCH, HNRNPKP1, DDX53, RP5-1097F14.1, AC171558.1, FBXO7, HNRNPRP1, ALG1L14P, TTC39DP, SPDYE9, RPL23AP21, GLRX, RP1-128O3.6, RPS3AP40, RP11-57K17.1, RP11-23J9.6, TRPV2, PLPP6, SPDYE10, XKR3, SPDYE11, RP11-545M17.2, RP11-627K11.3, GMCL1P2,
STXBP6, ELL2P2, CKAP2, RAD51AP1, CA1, SLC43A3, PCYOX1L, GTF2E1, RBMX2P3, CCNB1, MTND4P33, Z98941.1, OR7E148P, ILF2, MYL4, SLC39A8, SOD1P1, MAN1A2P1, KATNA1, SPDYE8, ANGEL1, UTP6, GOSR2, RP11-505K9.3, DAP3,
TRIAP1, XKRY, RP11-557B9.1, GCNT1P1, CTD-3131K8.1, AC007229.3, GPR135, WASHC5, COQ8A, RBBP9, CRKL, SLC9A6, RP11-713P14.1, PHF23, UBE2V2P1, PPP1R2P2, CTD-2561J22.3, CICP3, EIF4B, EIF4BP8, SENP5, RP11-463M14.1, KRTAP10-4, CAPN14, RP4-799P18.5
